Kdm5b
Mus musculus, miEAA, miRTarBase mature

microRNAs (2):
- mmu-miR-24-3p
- mmu-miR-340-5p
